Aural Atresia, Congenital
Homo sapiens, Harmonizome dataset DisGeNET Gene-Disease Associations

Link: https://www.disgenet.org/browser/0/1/0/C1842937
Set type: disease
Association: gene-disease associations curated from genetic association studies
Measurement: genetic association by data aggregation from genome-wide association and other genetic association studies

Genes (107):
A2M, ABHD16A, ACE, ACTB, ADAMTS13, AGER, AGT, AIF1, ALB, ALOX5, AOC2, AOC3, APCS, APOA1, APOE, APP, BACE1, BAG6, BCHE, BHLHE40, CD68, CGA, CLDN5, CLU, CMAS,
COL4A2, COL6A2, CSF2, CST3, DDR1, DLG4, DYM, ECRG4, F13A1, F2, FBN2, FN1, FOS, FOXI3, GH1, GRIN3A, GSN, HDAC9, HLA-B, HLA-E, HSPB8, IDE, IL10, IL1B, IL33,
IL6, ITGAM, ITGAX, ITM2B, ITPR3, KCNJ13, KNG1, LAMC2, LRP1, LRP5, MAPT, MBP, MME, MMP9, MT-CYB, NCOA1, NEBL, NOTCH3, NRAS, OLR1, P2RY12, PCYT1A, PDE3A, PEAR1, PECAM1,
PLCB4, PLG, PON1, PPARA, PRNP, PRRC2A, PSEN1, PTK2B, PTPRC, PVR, ROM1, SERPINA3, SLC1A2, SLC30A3, SMAD2, SMAD3, SNCA, SPP1, SRPX, SUCLA2, TGFB1, TIFAB, TIMP3, TNF, TOMM40,
TRAPPC12, TSHZ1, TTR, TUBA3C, TWIST1, UTS2, XPNPEP3
